Gene set: Prolactin receptor signaling
Species: Homo sapiens
Database: Harmonizome dataset Reactome Pathways 2014
Link: http://www.reactome.org/PathwayBrowser/#/R-HSA-1170546
Set type: pathway

Genes (15):
BTRC, CSH1, CUL1, GH1, GH2, GHR, JAK2, PRL, PRLR, PTPN11, RBX1, SH2B1, SKP1, STAT5A, STAT5B
